Organism: Mus musculus
Source: miEAA, GO Annotations indirect mature

microRNAs (1):
- mmu-miR-155-5p

microRNA set: positive regulation of sodium-dependent phosphate transport (GO:2000120)
